# Human rhinovirus A46 3D (polymerase)

Organism: Homo sapiens
Source: Enrichr library Virus-Host PPI P-HIPSTer 2020
Set type: human proteins that interact, or are predicted to interact, with a virus or viral protein
Resource: http://phipster.org/

Genes (11):
CUL3, CUL1, SUMO2, UBC, GRB2, YWHAZ, APP, CDK2, TP53, STAT3, H4C1
